Organism: Bos taurus
Source: Gene Ontology annotations
Aspect: biological process
Evidence codes: IEA electronic annotation

Genes annotated directly (1):
- NOTCH1 (notch receptor 1): involved in, IEA

GO term: coronary vein morphogenesis
The process in which the anatomical structures of veins of the heart are generated and organized.
Identifier: GO:0003169
Parent terms: is a venous blood vessel morphogenesis; is a coronary vasculature morphogenesis
